Term: kidney
Species: Homo sapiens
Database: TISSUES (Jensen lab), knowledge channel; confidence from 1 to 5
Description: 1: One of a pair of vertebrate organs situated in the body cavity near the spinal column that excrete waste products of metabolism, in humans are bean-shaped organs about 4 1/2 inches (11 1/2 centimeters) long lying behind the peritoneum in a mass of fatty tissue, and consist chiefly of nephrons by which urine is secreted, collected, and discharged into a main cavity whence it is conveyed by the ureter to the bladder. 2: Any of various excretory organs of invertebrate animals.
Identifier: BTO:0000671
Parent terms: is a excretory gland; is a viscus; part of urinary tract; part of urinary system
Child terms with annotated genes: renal epithelium (31); nephron (41); renal cortex (7)
Aspect: BrendaTissueOBO

Genes annotated directly: confidence 4, UniProtKB-RC (1349):
A8K613_HUMAN A8K9N1_HUMAN A8MZD0_HUMAN AAAS AACS AASDHPPT ABCB8 ABCC4 ABHD12 ABHD12B ABHD14B ABI3 ABLIM1 ACAT2 ACER3 ACMSD ACOT4 ACOX2 ACP2 ACSF2 ACSM2A ACSM3 ACSM5 ACTB ACTR1A
ACVR1B ADAM15 ADAR ADM ADM2 ADPGK ADRA2C AFAP1 AGMAT AGPAT2 AGRN AGTR2 AGTRAP AGXT2 AHCYL1 AHNAK2 AIF1L AIFM1 AKAP5 AKIP1 AKR1A1 ALDH18A1 ALDH4A1 ALDH7A1 ALDH8A1
AMACR AMOTL2 AMY2B ANAPC13 ANAPC15 ANK3 ANKRA2 ANKRD13C ANP32A ANTXR1 AOC1 AP2M1 AP2S1 APAF1 APBB2 APC2 APLN APOBEC3G APRG1 AQP1 AQP2 AQP3 AQP6 ARAF ARF1
ARG2 ARHGAP10 ARHGAP5 ARHGEF10L ARHGEF28 ARHGEF40 ARID4B ARL17A ARL17B ARL4C ARMCX3 ARMH4 ARPC4 ARPC4-TTLL3 ARPP21 ARSD ARSF ARSL ASB2 ASB3 ASPA ASPG ASPM ASS1 ATAD3C
ATG4A ATG7 ATP12A ATP13A1 ATP1B1 ATP2A2 ATP2A3 ATP5F1E ATP5ME ATP5MF ATP5MG ATP5PF ATP6AP1 ATP6AP2 ATP6V0A4 ATP6V0B ATP6V0D2 ATP6V1A ATP6V1B1 ATP6V1B2 ATP7A ATRAID AUNIP AURKA AVEN
AVPR2 AZIN1 B3GALNT1 B5MC82_HUMAN BBOX1 BBS4 BCAR3 BCL7A BHMT BHMT2 BICDL1 BIRC7 BLTP2 BMPR2 BNIP1 BNIP3L BOLA2 BOLA2B BPTF BRINP1 BRMS1 BSND BTD BZW2 C11orf87
C1GALT1 C1orf115 C1orf198 C1orf56 C2orf15 C5orf15 CA12 CA7 CABIN1 CALB1 CALCOCO1 CALCOCO2 CALCR CALM1 CALM2 CALM3 CAP1 CAPN1 CAPZA2 CARD8 CARNS1 CASK CASP9 CASR CAT
CATSPERZ CAV2 CBX5 CC2D1A CCDC134 CCDC14 CCM2 CCNI CCNO CCNQ CCT3 CD151 CD320 CD40 CD70 CD99 CDAN1 CDCA7 CDCA8 CDCP1 CDH16 CDH6 CDK5RAP2 CDK5RAP3 CDKN1B
CDKN2C CELSR1 CENPS CENPW CEP104 CEP57 CERKL CERS2 CFLAR CGGBP1 CGNL1 CHAC2 CHDH CHIA CHMP4C CHMP5 CHMP6 CHURC1-FNTB CLCF1 CLCN5 CLCNKA CLCNKB CLDN10 CLDN15 CLDN19
CLDN8 CLEC4E CLIC4 CLIC5 CLK4 CLNS1A CLPTM1 CLTRN CMKLR1 CMTM4 CNDP2 CNN3 CNOT8 CNPPD1 CNRIP1 COBLL1 COCH COL18A1 COL4A3 COL4A4 COL4A5 COL4A6 COL6A1 COLEC11 COMMD1
COMMD8 COQ3 CORO1A COTL1 COX6B1 CPSF6 CPT1C CRCP CRELD1 CRHBP CRIPT CRIPTO CRTAP CRYZ CSF1 CSRNP1 CSTF2 CTBP2 CTC1 CTH CTHRC1 CTNS CTSD CTSF CTSH
CTSV CTXN3 CUL2 CXCL5 CXCL8 CYGB CYP27A1 CYP27B1 CYP2C8 CYP4A11 CYP4A22 CYP4F2 CYP4V2 CYRIA CYRIB DAO DBT DCAF16 DCTN5 DDAH1 DDIT4 DDX54 DEFB1 DEPDC7 DFFA
DHH DHRS12 DHRS7B DHTKD1 DHX32 DIAPH3 DIDO1 DIO1 DIP2C DIS3L DISP1 DKK3 DLAT DMRT2 DMRTA1 DMTN DNAH6 DNAJB12 DNAJB6 DNAJC22 DNAJC25 DNASE1 DNM3 DNPH1 DOCK4
DOCK6 DOCK7 DOK5 DPCD DPEP1 DPH2 DPP3 DPP4 DPY19L2 DPYS DUSP6 DYNC1I2 DYNC2LI1 DYNLRB1 DYRK4 E2F4 EARS2 EDN2 EFCAB7 EFHB EFHC1 EGF EGFL7 EGFLAM EHBP1
EHHADH EIF1B EIF4G2 ELAPOR2 ELF5 ELMOD1 ELOVL1 EMILIN2 ENO1 ENPEP EPC2 EPHB1 EPHX2 EPM2A EPS8L2 ERG28 ERH ERLEC1 ESRRA ESRRG ESYT1 ETNPPL ETV1 EVC2 EYA1
EZR F2RL1 F8 FAAH2 FABP1 FADS1 FAF1 FAHD1 FAM114A1 FAM151A FAM171A1 FAM222B FANCG FARS2 FASTKD4 FAXC FBP1 FBXO11 FBXO6 FEM1A FER1L6 FGF13 FGF9 FHIP1B FKBP14
FKBP9 FLII FLRT3 FN3K FN3KRP FNDC3B FNTB FOLR1 FOXI1 FPGT FPR1 FRMD3 FSTL1 FSTL5 FTCD FUT5 FUT6 FXR2 FXYD2 FXYD4 FYRD1 GAL3ST1 GALNT10 GALNT11 GALNT4
GALNT6 GALNT9 GAPDH GAS2 GAS6 GATB GATM GBA2 GBF1 GC GDE1 GDF3 GDNF GFAP GFER GFPT2 GFRA1 GGCT GGPS1 GGT1 GGT6 GHITM GHRL GIGYF2 GIN1
GINS4 GK5 GLIPR1 GLIS2 GLYAT GLYATL1 GM2A GMPPA GNAI2 GNL2 GNPDA2 GOLM2 GPAT3 GPATCH4 GPHN GPR137B GPR146 GPR17 GPRASP2 GPRC6A GPX1 GPX3 GRB10 GRHL3 GRHPR
GRIK4 GRINA GRK4 GRN GRTP1 GRWD1 GSS GTF2F2 GTF3C5 GTPBP4 GUCY1A1 GUCY1B1 GYPA GYS1 H0YN99_HUMAN HAO2 HAUS4 HAVCR1 HCAR1 HDAC8 HDGFL2 HEATR6 HEG1 HEPACAM2 HERPUD2
HES1 HES4 HGD HHIPL2 HHLA2 HIF3A HIKESHI HINT2 HKDC1 HMOX2 HNF4A HNF4G HNMT HNRNPA1 HOGA1 HOXD4 HOXD8 HPS3 HPS6 HPSE HSD11B2 HSD17B11 HTRA2 HYAL2 HYI
ICAM1 ICE2 IDH1 IDI1 IFRD2 IGFBP3 IGSF11 IGSF8 IL10RB IL6R ILDR1 INSC INSRR INVS IRF3 IRF5 IRS4 IRX2 IRX2-DT ITCH ITGB5 ITSN1 IYD J3KTN4_HUMAN JMJD8
KALRN KANK4 KAT14 KATNAL1 KCNE4 KCNH6 KCNIP2 KCNJ1 KCNJ10 KCNJ15 KCNJ16 KCNK1 KCNK10 KCNK3 KCNK5 KCNQ1 KCNS3 KCNV1 KDELR3 KDF1 KGD4 KIAA0319L KIF22 KIF2C KIRREL1
KISS1R KL KLF15 KLHDC2 KLHDC7A KLHL14 KLHL22 KLHL3 KLK1 KLRC1 KNG1 KNSTRN KRIT1 KRT33B KRT8 KRTCAP2 KYAT1 LARGE2 LBH LDAH LEO1 LFNG LGALS9 LIMS1 LIMS3
LIMS4 LIN7B LIPC LITAF LLPH LMBR1L LMF1 LMF2 LMNA LMO2 LOXL2 LPCAT2 LRG1 LRP2 LRP6 LRRC8E LRRN4 LSM3 LTAP1 LYG1 LYPD1 LYSMD3 LZIC MAGEF1 MAIP1
MALL MALT1 MAN1A1 MAPRE3 MARVELD1 MAT2A MBIP MCCC1 MCCC2 MDK MEAK7 MED15 MED21 METRN METTL1 MGAT1 MGST3 MICU1 MICU2 MID2 MIOX MITF MKLN1 MLC1 MLH1
MLPH MMADHC MME MMP21 MMP26 MMP7 MOCS1 MOGAT1 MORF4L1 MPPED2 MPST MR1 MRAP2 MRM1 MRM3 MROH7 MRPL30 MRPL49 MRPS11 MRPS30 MRPS5 MRPS6 MS4A12 MT2A MTARC1
MTCH1 MTFR2 MTMR14 MTNAP1 MTTP MUC20 MUTYH MYDGF MYO15B MYO1C MYO3B NAA60 NAALADL2 NAGK NAP1L2 NAPSA NAT14 NCAM1 NCAPH NCK1 NCLN NCOA7 NDRG1 NDUFA12 NDUFA2
NDUFA8 NDUFC2 NDUFS1 NDUFS5 NDUFV1 NECAB1 NECAP1 NECTIN3 NEDD4L NEK6 NEMF NEURL4 NF1 NFATC3 NFE2L3 NFKBIA NGRN NHERF2 NME5 NMNAT3 NOAZFP NOB1 NOL3 NOL7 NOL9
NONO NOS2 NOX4 NOX5 NOXA1 NPDC1 NPHP4 NPHS2 NPL NPR1 NPR2 NPR3 NPRL2 NR0B2 NR2F2 NR2F6 NR3C1 NR3C2 NRAS NRP1 NSL1 NT5C3A NUDC NUDCD2 NUDT16
NUGGC NUPR1 NUTF2 NVL OAT OCIAD2 OCRL OGDHL OPA3 OPCML OPRD1 OSBP OSR2 OSTC OSTF1 OTUD5 OXA1L OXCT1 P2RX4 P2RX5 P2RY2 P3H4 PAAF1 PACS1 PAFAH1B1
PAIP1 PAM PANK4 PAQR3 PAQR5 PARD3 PARD6A PARK7 PARP10 PARP3 PARP6 PATJ PAWR PAX2 PAX8 PAXBP1 PC PCBD2 PCCA PCCB PCDHB14 PCK1 PCSK5 PCSK6 PCSK7
PCTP PCYOX1L PDAP1 PDE7A PDLIM7 PDPK1 PDZK1IP1 PEPD PEX2 PEX5L PFKL PGA3 PGA4 PGA5 PGAM5 PGAP2 PGGT1B PGM1 PGM2 PGRMC2 PHACTR2 PHACTR3 PIGP PIM1 PIP4P2
PIP5K1B PISD PJA1 PKD1L2 PKHD1 PKM PKN1 PLA2G15 PLA2R1 PLAA PLAU PLCD4 PLEKHM2 PLEKHO1 PLG PLLP PLOD2 PLSCR1 PLVAP PLXNA4 PM20D1 PMEPA1 PML PMP22 PMPCA
PNISR PNPLA1 PODN POLN POLR2C POLR2J POLR2L POP5 POPDC2 PORCN POU5F1B PPFIA2 PPFIA4 PPIL2 PPP1CA PPP2CB PPP2R5D PPT2 PQBP1 PRCP PRICKLE3 PRKCG PRKCI PRMT2 PRMT6
PRMT9 PRODH PROM2 PRR5 PRUNE1 PRUNE2 PSAP PSMB5 PSMC3 PSMD13 PSPC1 PSPH PTCD1 PTGER1 PTGER3 PTGR1 PTH1R PTMS PTPMT1 PTPRA PTPRO PYROXD1 QPCTL QPRT QSOX1
QTMAN RAB42 RAB5B RAB6A RAB6C RABAC1 RABL6 RAN RANBP6 RANGAP1 RAP1A RAPGEF3 RARRES2 RBBP6 RBBP7 RBM25 RBMX RBP5 RDH12 REXO2 RGL3 RGS3 RGS9 RGS9BP RHBDF2
RHCG RHPN2 RIBC2 RILP RILPL2 RINL RITA1 RMND1 RNASE7 RNASEL RND3 RNF186 RNF19B RNF216 RNF24 RNF34 RNF7 RNF8 RNLS RNPS1 RORA RORC RPA2 RPA3 RPL14
RPL23 RPL27 RPL27A RPL28 RPL36 RPL36AL RPL8 RPLP2 RPP14 RPP30 RPS16 RPS17 RPS24 RRN3 RRP1 RTL4 RTN3 RTTN RUBCN RUSF1 RWDD3 RXRA S100A16 S100A5 SACK1D
SAR1A SARDH SAV1 SC5D SCN3A SCNN1A SCNN1B SCNN1G SCRN3 SCTR SCYL3 SDC1 SEC14L2 SEC63 SENP8 SERF2 SERHL2 SERPINB7 SERTAD4 SET SF1 SF3B2 SGSH SH3BGRL SH3GLB1
SHISA4 SHISA5 SIGMAR1 SIRPA SKIL SLC10A7 SLC12A3 SLC13A1 SLC13A2 SLC13A3 SLC14A2 SLC15A2 SLC16A4 SLC17A1 SLC17A3 SLC17A9 SLC1A5 SLC20A1 SLC22A11 SLC22A12 SLC22A13 SLC22A15 SLC22A16 SLC22A2 SLC22A3
SLC22A5 SLC22A6 SLC22A7 SLC22A8 SLC22A9 SLC23A1 SLC23A2 SLC23A3 SLC24A5 SLC25A1 SLC25A36 SLC26A1 SLC26A6 SLC27A2 SLC28A1 SLC28A2 SLC29A3 SLC29A4 SLC2A2 SLC2A6 SLC2A9 SLC30A4 SLC30A8 SLC33A1 SLC34A1
SLC34A3 SLC35A5 SLC35B3 SLC35F6 SLC35H1 SLC36A2 SLC38A5 SLC38A7 SLC39A1 SLC39A11 SLC39A5 SLC3A1 SLC43A3 SLC47A2 SLC4A10 SLC4A11 SLC4A4 SLC4A7 SLC4A9 SLC5A10 SLC5A2 SLC60A1 SLC60A2 SLC66A1 SLC66A2
SLC6A12 SLC6A13 SLC6A18 SLC6A19 SLC6A8 SLC7A10 SLC7A11 SLC7A13 SLC7A7 SLC7A8 SLC7A9 SLC9A1 SLC9A3 SLCO1C1 SLCO3A1 SLCO4A1 SLF2 SMAD1 SMAD2 SMARCA1 SMARCAD1 SMN1 SMN2 SMOX SMS
SNAP47 SNAPC1 SNRPN SNX10 SNX11 SNX21 SNX24 SNX8 SNX9 SOX13 SP100 SPAG9 SPATA13 SPHK1 SPMIP4 SPN SPP1 SPR SPTLC1 SPTSSA SRRT SRXN1 ST7 STARD3NL STAT3
STAU1 STC1 STC2 STEAP3 STIM2 STK11IP STK40 STMN1 STMN2 STRIP2 STX16 STX5 STXBP2 SUCNR1 SULT1A3 SULT1A4 SULT1C2 SUMO3 SUPT20H SURF1 SVIL SYCP2 SYMPK SYNCRIP SYNE1
SYNPO TAB2 TAB3 TAF10 TAF1A TAFA1 TBC1D7 TBCD TBX3 TCEA1 TEF TFB1M TFDP2 TFEB TFF1 TGFA TGFBI TGM2 THRA THRB TIGD5 TIMM8A TIMP3 TINAG TINAGL1
TKFC TKT TLE1 TLR4 TM4SF18 TMED3 TMEM106A TMEM11 TMEM154 TMEM161A TMEM163 TMEM174 TMEM175 TMEM207 TMEM216 TMEM35B TMEM38B TMEM39A TMEM51 TMEM52B TMEM53 TMEM63A TMEM9 TMSB10 TMUB1
TMX2 TNFRSF11B TNFRSF9 TNNI1 TNRC6A TNS2 TNS3 TOM1L1 TOMM34 TOR1A TOR1B TOR3A TP53 TPD52L2 TPM3 TPMT TRAF2 TRAF3IP2 TRAK1 TRAM1 TREH TRIB1 TRIM34 TRIM45 TRIM46
TRIM6 TRIO TRIP6 TRIT1 TRMT2A TRPC4 TRPM6 TRPV4 TRPV6 TSC22D1 TSEN34 TSHZ1 TSNARE1 TSPAN13 TSPAN15 TSPAN2 TST TTC19 TTPA TUBGCP6 TUFM TUFT1 TVP23B TWF2 TXNDC12
TXNDC15 TXNDC9 TYK2 UBAP1 UBASH3B UBE2M UBL5 UBR4 UCKL1 UFL1 UFM1 UGT1A10 UGT1A9 UGT2B7 UGT3A1 UMOD UNC13B UNC93B1 UPP2 UQCRFS1 USB1 USF1 USH1C USP21 USP34
USP5 VAMP3 VAV2 VEGFA VEPH1 VIL1 VIPAS39 VKORC1 VKORC1L1 VMP1 VNN2 VPS16 VPS4A VPS72 VTI1B WAC WARS2 WDFY3 WDR24 WDR72 WDR77 WDR81 WDR83 WFDC1 WNK4
WNT5A WRAP53 WWC2 XPNPEP2 XRCC6 XRN1 XXYLT1 XYLB YBX3 YIPF5 YIPF6 ZBTB20 ZC3H11A ZC3HAV1 ZC3HC1 ZCCHC17 ZCCHC4 ZDHHC9 ZFAND3 ZFAND6 ZFHX4 ZFP41 ZHX1 ZHX2 ZMIZ2
ZMYND10 ZNF148 ZNF213 ZNF215 ZNF219 ZNF236 ZNF326 ZNF335 ZNF343 ZNF350 ZNF354C ZNF365 ZNF385D ZNF394 ZNF396 ZNF438 ZNF493 ZNF581 ZNF618 ZNF639 ZNF641 ZNF841 ZNG1A ZYX
